phosphoribosylformylglycinamidine cyclo-ligase activity
Gallus gallus, Gene Ontology annotations

Catalysis of the reaction: 2-(formamido)-N(1)-(5-phospho-D-ribosyl)acetamidine + ATP = 5-amino-1-(5-phospho-D-ribosyl)imidazole + ADP + 2 H+ + phosphate.

Identifier: GO:0004641
Parent terms: is a cyclo-ligase activity
Aspect: molecular function
Evidence codes: IBA biological aspect of ancestor; IEA electronic annotation; TAS traceable author statement

Genes annotated directly (2):
- GARTL (phosphoribosylglycinamide formyltransferase, phosphoribosylglycinamide synthetase, phosphoribosylaminoimidazole synthetase like): enables, IEA; IBA
- GART (phosphoribosylglycinamide formyltransferase, phosphoribosylglycinamide synthetase, phosphoribosylaminoimidazole synthetase): enables, TAS; IEA; IBA
